# TOX2

Organism: Homo sapiens
Source: miEAA, NPInter mature

microRNAs (7):
- hsa-miR-1205
- hsa-miR-1285-3p
- hsa-miR-198
- hsa-miR-3124-5p
- hsa-miR-4308
- hsa-miR-4319
- hsa-miR-657
